Disease: autosomal dominant familial visceral neuropathy
Species: Rattus norvegicus
Database: Rat Genome Database disease ontology annotations
Description: An intestinal pseudo-obstruction that is inherited as an autosomal dominant trait.
Identifier: DOID:0080682
Synonyms: familial enteric neuropathy; familial visceral neuropathy3, autosomal dominant; idiopathic intestinal pseudoobstruction; neuropathic chronic intestinal pseudoobstruction; VSCN3
Parent terms: is a autosomal dominant disease; is a Familial Visceral Neuropathy; is a Familial Visceral Myopathy
Evidence codes: ISO sequence orthology

Genes annotated directly (1):
- Actg2 (actin gamma 2, smooth muscle): ISO from ClinVar PMID:24676022
